Disease: Ehlers-Danlos syndrome classic type 2
Species: Homo sapiens
Database: Alliance of Genome Resources disease annotations
Description: An Ehlers-Danlos syndrome that has material basis in heterozygous mutation in the collagen alpha-2(V) gene on chromosome 2q31 and that is characterized by the absence of widened atrophic scars.
Identifier: DOID:0080726
Synonyms: COL5A2-related condition; COL5A2-RELATED DISORDERS; EDS2; EDSCL2; EDS II; Ehlers-Danlos syndrome, mild classic type
Parent terms: is a autosomal dominant disease; is a Ehlers-Danlos syndrome
Evidence codes: IAGP association of genotype and phenotype

Associated genes (1):
- COL5A2 (collagen type V alpha 2 chain): implicated, IAGP
